Organism: Mus musculus
Source: MSigDB 2026.2.Mm, GO biological process

Members (216):
Abcd1 Abcd2 Abcg1 Abcg4 Acsl5 Actn3 Adcy10 Adcyap1r1 Adipoq Adora2b Adra1b Agt Agtr1a Agtr1b Akt1 Akt2 Anxa1 Apoa1 Apoa4 Apoa5 Apoc2 Apoe App Arnt Arpp19
Avp Avpr1a Avpr1b Bcl2l1 Bend3 Bmp6 C1qtnf2 Cd244a Cd36 Cd74 Ces1a Ces1e Ces1f Ces1g Chlsn Cpt1a Creb1 Cry1 Ctdspl2 Cyp7a1 Dab2 Ddb1 Dgat1 Dgat2 Dyrk2
Edn1 Edn2 Elovl5 Eno1 Epm2aip1 Esrrb Fabp1 Fdps Fgf1 Foxo1 Gapdhs Gcg Gck Gdf15 Ghsr Gnai1 Gpd1 Gper1 Gpihbp1 Gpld1 Gpr146 Gpt Guca1a Hif1a Hmgb1
Hnf1a Hnf4a Htr2a Ifng Igf1 Igf2 Il1b Il4 Ins1 Ins2 Insig1 Insig2 Insr Irs1 Irs2 Kat2a Kat2b Klhl25 Kpnb1 Lhcgr Lpgat1 Map2k1 Mapk1 Mapk9 Mas1
Mbtps1 Mbtps2 Mid1ip1 Mlst8 Mlxipl Mlycd Mtln Mtor Mup1 Mup11 Mup2 Mup3 Mup4 Mup5 Myc Myh9 Ndufc2 Nnmt Npy1r Nqo1 Nr1d1 Nr1h2 Nr1h3 Nr1h4 Ntsr1
Nucb2 Obp2a Oprm1 P2rx7 P2ry1 P2ry6 Paqr3 Pck1 Pdp1 Pdpr Pfkfb1 Phka1 Phkb Phkg2 Pid1 Pla2g3 Pla2g4a Plaa Plcd1 Plin3 Plin5 Pmaip1 Pou1f1 Ppara Ppard
Pparg Ppargc1a Ppp1ca Ppp1r3b Ppp1r3e Ppp1r3g Ppp2ca Ppp4r3a Ppp4r3b Pptc7 Prkaa1 Prkaa2 Prkaca Prkag1 Prkag2 Prkag3 Prkn Prxl2c Psen1 Ptafr Ptgs2 Pth Pth1r Ptpn2 Qki
Rdh1 Rdh10 Rdh16 Rdh16f2 Rdh19 Rdh9 Rgn Rptor Scap Scp2 Sec14l2 Sirt1 Sirt2 Sirt6 Sirt7 Slc25a12 Slc45a3 Slc4a4 Snca Sorbs1 Src Srebf1 Srebf2 Star Stard4
Stat3 Stk11 Supt20 Tafazzin Tcf7l2 Tigar Tmsb4x Tnf Tox4 Trem2 Twist1 Uchl1 Vcp Wdr5 Wnt4 Zbtb20

Gene list: GOBP_POSITIVE_REGULATION_OF_SMALL_MOLECULE_METABOLIC_PROCESS
positive regulation of small molecule metabolic process
Exact source: GO:0062013
